Organism: Mus musculus
Source: MSigDB 2026.2.Mm, Mammalian Phenotype Ontology

Members (9):
Nrtn, Phox2a, Phox2b, Ret, Gfra1, Otx2, Ascl1, Neurog2, Gfra2

Set: MP_ABNORMAL_PARASYMPATHETIC_GANGLION_MORPHOLOGY
any structural anomaly of the ganglia of the parasympathetic nervous system, including the ciliary, pterygopalatine, submandibular, and otic ganglia in the cranial region and intrinsic (terminal) ganglia associated with target organs in the thorax and abdomen
Exact source: MP:0001034
